Organism: Mus musculus
Source: Gene Ontology annotations
Aspect: biological process
Evidence codes: IEA electronic annotation; IMP mutant phenotype; ISO sequence orthology

Genes annotated directly (9):
- Pten (phosphatase and tensin homolog): involved in, IMP PMID:16675393
- Nhlh2 (nescient helix loop helix 2): acts upstream of or within, IMP PMID:9090387
- Ncoa1 (nuclear receptor coactivator 1): involved in, ISO; IEA
- Grn (granulin): involved in, ISO
- Dmrta1 (doublesex and mab-3 related transcription factor like family A1): acts upstream of or within, IMP PMID:16982677
- Slc6a4 (solute carrier family 6 (neurotransmitter transporter, serotonin), member 4): involved in, ISO; IEA
- Oxt (oxytocin): involved in, ISO; IEA
- Grin1 (glutamate receptor, ionotropic, NMDA1 (zeta 1)): acts upstream of or within, IMP PMID:10481908
- Ppp1r9b (protein phosphatase 1, regulatory subunit 9B): involved in, IEA

Further genes annotated to more specific terms (3):
- Ar (androgen receptor)
- Hexb (hexosaminidase B)
- Nlgn4l (neuroligin 4-like)

GO term: male mating behavior
The specific behavior of a male organism that is associated with reproduction.
Identifier: GO:0060179
Parent terms: is a mating behavior
Child terms with annotated genes: male courtship behavior (3)
